Organism: Rattus norvegicus
Source: PANTHER Pathway, Enrichment Map gene sets
Note: members projected from human orthologs

Genes (2):
- Bcat2 (branched chain amino acid transaminase 2)
- Bcat1 (branched chain amino acid transaminase 1)

Pathway: Alanine biosynthesis
Identifier: P02724
